GO term: small GTPase binding
Species: Nakaseomyces glabratus CBS 138
Database: Gene Ontology annotations
Description: Binding to a small monomeric GTPase.
Identifier: GO:0031267
Parent terms: is a GTPase binding
Aspect: molecular function
Evidence codes: IEA electronic annotation

Genes annotated directly: enables, IEA (14):
- CAGL0H04411g
- CAGL0M00506g
- CAGL0M01496g
- CAGL0H07777g
- CAGL0G03443g
- CAGL0J06776g
- CAGL0G01144g
- CAGL0L04356g
- CAGL0J08206g
- BNR1 (formin BNR1)
- CAGL0K10318g
- CAGL0I01782g
- CAGL0H07821g
- CAGL0B02189g
